microRNA set: GO0046627 negative regulation of insulin receptor signaling pathway
Species: Homo sapiens
Database: miEAA, miRWalk GO mature

microRNAs (52):
hsa-let-7c-5p, hsa-miR-210-3p, hsa-miR-19a-3p, hsa-miR-671-5p, hsa-miR-98-5p, hsa-miR-362-3p, hsa-miR-1-3p, hsa-miR-7-5p, hsa-miR-21-5p, hsa-miR-505-3p, hsa-miR-124-3p, hsa-miR-615-3p, hsa-miR-92a-3p, hsa-miR-222-3p, hsa-miR-484, hsa-miR-16-5p, hsa-miR-100-5p, hsa-miR-149-5p, hsa-miR-223-3p, hsa-miR-30c-5p, hsa-miR-184, hsa-miR-203a-3p, hsa-miR-96-5p, hsa-miR-375-3p, hsa-miR-155-5p,
hsa-let-7b-5p, hsa-miR-24-2-5p, hsa-miR-215-5p, hsa-miR-130b-3p, hsa-miR-10a-5p, hsa-miR-192-5p, hsa-miR-122-5p, hsa-miR-205-5p, hsa-miR-27b-3p, hsa-miR-217-5p, hsa-miR-335-5p, hsa-miR-152-3p, hsa-miR-877-5p, hsa-miR-193b-3p, hsa-miR-103a-3p, hsa-miR-126-3p, hsa-miR-877-3p, hsa-miR-26b-5p, hsa-miR-744-5p, hsa-miR-326, hsa-miR-19b-3p, hsa-miR-148a-3p, hsa-miR-145-5p, hsa-miR-17-3p, hsa-miR-30b-5p,
hsa-let-7i-5p, hsa-miR-204-5p
